Set: dg3
Species: Homo sapiens
Database: Enrichr library Jensen TISSUES
Set type: genes or proteins expressed in a tissue or cell type
Resource: http://tissues.jensenlab.org/

Genes (10):
- CDH17 (cadherin 17)
- DGAT2L6 (diacylglycerol O-acyltransferase 2 like 6)
- DSG2 (desmoglein 2)
- DSG3 (desmoglein 3)
- ITIH1 (inter-alpha-trypsin inhibitor heavy chain 1)
- PGA5 (pepsinogen A5)
- POLN (DNA polymerase nu)
- PRSS21 (serine protease 21)
- RBMS2 (RNA binding motif single stranded interacting protein 2)
- REV1 (REV1 DNA directed polymerase)
